Organism: Mus musculus
Source: miEAA, miRTarBase mature

microRNAs (12):
- mmu-miR-29b-3p
- mmu-miR-129-5p
- mmu-miR-29a-3p
- mmu-miR-15a-5p
- mmu-miR-124-3p
- mmu-miR-1843b-5p
- mmu-miR-1897-5p
- mmu-miR-3057-5p
- mmu-miR-181a-5p
- mmu-miR-24-3p
- mmu-miR-1b-3p
- mmu-miR-9-5p

microRNA set: Col4a1
